negative regulation of T cell receptor signaling pathway
Xenopus tropicalis, Gene Ontology annotations

Any process that stops, prevents, or reduces the frequency, rate or extent of signaling pathways initiated by the cross-linking of an antigen receptor on a T cell.

Identifier: GO:0050860
Synonyms: down regulation of T cell receptor signaling pathway; down-regulation of T cell receptor signaling pathway; downregulation of T cell receptor signaling pathway; negative regulation of T cell receptor signalling pathway; negative regulation of T lymphocyte receptor signaling pathway; negative regulation of T lymphocyte receptor signalling pathway
Parent terms: is a regulation of T cell receptor signaling pathway; is a negative regulation of antigen receptor-mediated signaling pathway
Regulates: negatively regulates T cell receptor signaling pathway
Aspect: biological process
Evidence codes: IEA electronic annotation; ISS sequence or structural similarity

Genes annotated directly (3):
- cblb (Cbl proto-oncogene B, E3 ubiquitin protein ligase): acts upstream of or within, ISS
- dusp22 (dual specificity phosphatase 22): acts upstream of or within, IEA
- dusp22a (dual specificity protein phosphatase 22-A): acts upstream of or within, IEA
